periarterial fibroblasts of inner medulla
Mus musculus, Alliance of Genome Resources curated wild-type expression

Identifier: EMAPA:31434
Parent terms: part of inner medullary fibroblast
Aspect: anatomical structure

Genes expressed here (4):
- Emilin1 (elastin microfibril interfacer 1): (TS28, RNA in situ)
- Kpna2 (karyopherin subunit alpha 2): (TS28, RNA in situ)
- Prokr1 (prokineticin receptor 1): (TS28, RNA in situ)
- Olfml3 (olfactomedin-like 3): (TS28, RNA in situ)
